# Granulocyte Fat CL:0000094

Organism: Mus musculus
Source: Enrichr library Tabula Muris
Set type: marker genes of a cell type
Resource: https://tabula-muris.ds.czbiohub.org/

Genes (72):
- Adap2 (ArfGAP with dual PH domains 2)
- Aif1 (allograft inflammatory factor 1)
- Alox5 (arachidonate 5-lipoxygenase)
- Alox5ap (arachidonate 5-lipoxygenase activating protein)
- Aoah (acyloxyacyl hydrolase)
- Arrb2 (arrestin, beta 2)
- C1qa (complement component 1, q subcomponent, alpha polypeptide)
- C1qb (complement component 1, q subcomponent, beta polypeptide)
- C1qc (complement component 1, q subcomponent, C chain)
- C3ar1 (complement component 3a receptor 1)
- C5ar1 (complement component 5a receptor 1)
- Ccl24 (C-C motif chemokine ligand 24)
- Ccr1 (C-C motif chemokine receptor 1)
- Cd14 (CD14 antigen)
- Cd163 (CD163 antigen)
- Cd300a (CD300A molecule)
- Cd300lb (CD300 molecule like family member B)
- Cd300ld (CD300 molecule like family member d)
- Cd33 (CD33 molecule)
- Cd68 (CD68 antigen)
- Cfp (complement factor properdin)
- Clec10a (C-type lectin domain family 10, member A)
- Clec4d (C-type lectin domain family 4, member d)
- Clec7a (C-type lectin domain family 7, member a)
- Csf1r (colony stimulating factor 1 receptor)
- Csf2ra (colony stimulating factor 2 receptor, alpha, low-affinity (granulocyte-macrophage))
- Csf3r (colony stimulating factor 3 receptor)
- Cxcl2 (C-X-C motif chemokine ligand 2)
- Cxcr2 (C-X-C motif chemokine receptor 2)
- Cyth4 (cytohesin 4)
- Dclre1c (DNA cross-link repair 1C)
- F13a1 (coagulation factor XIII, A1 subunit)
- Fcer1g (Fc receptor, IgE, high affinity I, gamma polypeptide)
- Fcgr2b (Fc receptor, IgG, low affinity IIb)
- Folr2 (folate receptor beta)
- Fxyd2 (FXYD domain-containing ion transport regulator 2)
- Gprc5c (G protein-coupled receptor, family C, group 5, member C)
- Igsf6 (immunoglobulin superfamily, member 6)
- Itgam (integrin alpha M)
- Lilrb4a (leukocyte immunoglobulin-like receptor, subfamily B, member 4A)
- Lrrc25 (leucine rich repeat containing 25)
- Lst1 (leukocyte specific transcript 1)
- Ltc4s (leukotriene C4 synthase)
- Lyve1 (lymphatic vessel endothelial hyaluronan receptor 1)
- Marcksl1 (MARCKS-like 1)
- Mmp9 (matrix metallopeptidase 9)
- Mrc1 (mannose receptor, C type 1)
- Ms4a7 (membrane-spanning 4-domains, subfamily A, member 7)
- Msr1 (macrophage scavenger receptor 1)
- Ncf2 (neutrophil cytosolic factor 2)
- Ninj1 (ninjurin 1)
- Npl (N-acetylneuraminate pyruvate lyase)
- P2ry6 (pyrimidinergic receptor P2Y, G-protein coupled, 6)
- Pf4 (platelet factor 4)
- Pirb (paired Ig-like receptor B)
- Pla2g2d (phospholipase A2, group IID)
- Pla2g7 (phospholipase A2, group VII (platelet-activating factor acetylhydrolase, plasma))
- Plek (pleckstrin)
- Prune2 (prune homolog 2)
- Rbm47 (RNA binding motif protein 47)
- Serpinb8 (serine (or cysteine) peptidase inhibitor, clade B, member 8)
- Siglec1 (sialic acid binding Ig-like lectin 1, sialoadhesin)
- Slc11a1 (solute carrier family 11 (proton-coupled divalent metal ion transporters), member 1)
- Stab1 (stabilin 1)
- Susd1 (sushi domain containing 1)
- Tbxas1 (thromboxane A synthase 1, platelet)
- Tlr7 (toll-like receptor 7)
- Tlr8 (toll-like receptor 8)
- Tmem37 (transmembrane protein 37)
- Lcp1 (lymphocyte cytosolic protein 1)
- Tpd52 (tumor protein D52)
- Tyrobp (TYRO protein tyrosine kinase binding protein)
